Creb3l3 (cAMP responsive element binding protein 3-like 3)
Mus musculus, RegNetwork

Targets (33):
- Agmat (agmatinase)
- Akt1 (Akt serine/threonine kinase 1)
- Akt2 (Akt serine/threonine kinase 2)
- Akt3 (Akt serine/threonine kinase 3)
- Aqp2 (aquaporin 2)
- Arc (activity regulated cytoskeletal-associated protein)
- Bcl2 (B cell leukemia/lymphoma 2)
- Bdnf (brain derived neurotrophic factor)
- Camk2a (calcium/calmodulin-dependent protein kinase II alpha)
- Camk2b (calcium/calmodulin-dependent protein kinase II, beta)
- Camk2d (calcium/calmodulin-dependent protein kinase II, delta)
- Camk2g (calcium/calmodulin-dependent protein kinase II gamma)
- Camk4 (calcium/calmodulin-dependent protein kinase IV)
- Crebbp (CREB binding protein)
- Crh (corticotropin releasing hormone)
- Crp (C-reactive protein, pentraxin-related)
- Ep300 (E1A binding protein p300)
- Fos (Fos proto-oncogene, AP-1 transcription factor subunit)
- Fosb (Fos B proto-oncogene, AP-1 transcription factor subunit)
- Gsk3b (glycogen synthase kinase 3 beta)
- Mapk1 (mitogen-activated protein kinase 1)
- Mapk3 (mitogen-activated protein kinase 3)
- Mcl1 (myeloid cell leukemia sequence 1)
- Mitf (melanogenesis associated transcription factor)
- Npy (neuropeptide Y)
- Pcna (proliferating cell nuclear antigen)
- Pdyn (prodynorphin)
- Ppp1ca (protein phosphatase 1 catalytic subunit alpha)
- Ppp1cb (protein phosphatase 1 catalytic subunit beta)
- Ppp1cc (protein phosphatase 1 catalytic subunit gamma)
- Prkaca (protein kinase, cAMP dependent, catalytic, alpha)
- Prkacb (protein kinase, cAMP dependent, catalytic, beta)
- Prkx (protein kinase, X-linked)
